Organism: Homo sapiens
Source: Harmonizome dataset NURSA Protein Complexes
Set type: protein complex
Association: protein-protein complex associations by identification of protein in complex recovered using IP-MS
Measurement: protein complex by immuno-precipitation followed by mass spectrometry

Genes (98):
- DMAP1 (DNA methyltransferase 1 associated protein 1)
- MAP1S (microtubule associated protein 1S)
- SFPQ (splicing factor proline and glutamine rich)
- BUD13 (BUD13 spliceosome associated protein)
- NOP10 (NOP10 ribonucleoprotein)
- TUBA3E (tubulin alpha 3e)
- DKC1 (dyskerin pseudouridine synthase 1)
- POLR1E (RNA polymerase I subunit E)
- POLR1B (RNA polymerase I subunit B)
- HNRNPA0 (heterogeneous nuclear ribonucleoprotein A0)
- HSPA8 (heat shock protein family A (Hsp70) member 8)
- HSP90AA1 (heat shock protein 90 alpha family class A member 1)
- TUBB (tubulin beta class I)
- RPS4Y1 (ribosomal protein S4 Y-linked 1)
- EIF3J (eukaryotic translation initiation factor 3 subunit J)
- DDX21 (DExD-box helicase 21)
- COPZ1 (coat protein complex I subunit zeta 1)
- PCBP2 (poly(rC) binding protein 2)
- CSNK2B (casein kinase 2 beta)
- GAR1 (GAR1 ribonucleoprotein)
- NHP2 (NHP2 ribonucleoprotein)
- ALYREF (Aly/REF export factor)
- PRPF19 (pre-mRNA processing factor 19)
- RFC4 (replication factor C subunit 4)
- H2BC10 (H2B clustered histone 10)
- TOP2B (DNA topoisomerase II beta)
- PFKM (phosphofructokinase, muscle)
- RFC1 (replication factor C subunit 1)
- RPS4X (ribosomal protein S4 X-linked)
- GTF2IRD1 (GTF2I repeat domain containing 1)
- TOP1 (DNA topoisomerase I)
- TRABD (TraB domain containing)
- RBMXL1 (RBMX like 1)
- EIF2AK2 (eukaryotic translation initiation factor 2 alpha kinase 2)
- RFC2 (replication factor C subunit 2)
- KIF2C (kinesin family member 2C)
- HSPA1L (heat shock protein family A (Hsp70) member 1 like)
- NUP133 (nucleoporin 133)
- NOP58 (NOP58 ribonucleoprotein)
- DEK (DEK proto-oncogene)
- EIF4A3 (eukaryotic translation initiation factor 4A3)
- RUVBL1 (RuvB like AAA ATPase 1)
- TUBB4B (tubulin beta 4B class IVb)
- TOP2A (DNA topoisomerase II alpha)
- DCAF7 (DDB1 and CUL4 associated factor 7)
- GTF2I (general transcription factor IIi)
- DDX41 (DEAD-box helicase 41)
- SLTM (SAFB like transcription modulator)
- ACTB (actin beta)
- DCD (dermcidin)
- CSNK2A1 (casein kinase 2 alpha 1)
- RUVBL2 (RuvB like AAA ATPase 2)
- TANC2 (tetratricopeptide repeat, ankyrin repeat and coiled-coil containing 2)
- MVP (major vault protein)
- ELOC (elongin C)
- SNRPD3 (small nuclear ribonucleoprotein D3 polypeptide)
- PARP1 (poly(ADP-ribose) polymerase 1)
- ACTL6A (actin like 6A)
- DDX39A (DExD-box helicase 39A)
- RPL13 (ribosomal protein L13)
- PCBP1 (poly(rC) binding protein 1)
- CTTNBP2NL (CTTNBP2 N-terminal like)
- USP28 (ubiquitin specific peptidase 28)
- H4C16 (H4 histone 16)
- RPS18 (ribosomal protein S18)
- NDRG1 (N-myc downstream regulated 1)
- EEF1A1 (eukaryotic translation elongation factor 1 alpha 1)
- U2AF1 (U2 small nuclear RNA auxiliary factor 1)
- ACTC1 (actin alpha cardiac muscle 1)
- DDX5 (DEAD-box helicase 5)
- CSNK2A2 (casein kinase 2 alpha 2)
- SRSF2 (serine and arginine rich splicing factor 2)
- YEATS4 (YEATS domain containing 4)
- RAN (RAN, member RAS oncogene family)
- MDM4 (MDM4 regulator of p53)
- TUBB6 (tubulin beta 6 class V)
- HSPA1B (heat shock protein family A (Hsp70) member 1B)
- RBM39 (RNA binding motif protein 39)
- EXOSC2 (exosome component 2)
- STRN3 (striatin 3)
- PCGF5 (polycomb group ring finger 5)
- RPL22 (ribosomal protein L22)
- STRN (striatin)
- TRIP13 (thyroid hormone receptor interactor 13)
- CDC42BPA (CDC42 binding protein kinase alpha)
- RPLP1 (ribosomal protein lateral stalk subunit P1)
- VPS72 (vacuolar protein sorting 72 homolog)
- PTBP1 (polypyrimidine tract binding protein 1)
- HCFC1 (host cell factor C1)
- ARL1 (ARF like GTPase 1)
- MATR3 (matrin 3)
- HDAC2 (histone deacetylase 2)
- HLTF (helicase like transcription factor)
- HNRNPU (heterogeneous nuclear ribonucleoprotein U)
- FBRS (fibrosin)
- EIF4A2 (eukaryotic translation initiation factor 4A2)
- RPA3 (replication protein A3)
- POLDIP3 (DNA polymerase delta interacting protein 3)

Gene list: BL1015 (INTS6)
